neurodegeneration with brain iron accumulation 2A
Drosophila melanogaster, Alliance of Genome Resources disease annotations

A neurodegeneration with brain iron accumulation that has material basis in autosomal recessive inheritance of mutation in the PLA2G6 gene on chromosome 22q13.1 and is characterized by onset in the first 2 years of life.

Identifier: DOID:0110735
Synonyms: INAD; INAD1; infantile neuroaxonal dystrophy; Infantile neuroaxonal dystrophy 1; NBIA2A; neurodegeneration, PLA2G6-associated
Parent terms: is a autosomal recessive disease; is a neurodegeneration with brain iron accumulation
Evidence codes: IEA electronic annotation

Associated genes (1):
- iPLA2-VIA (calcium-independent phospholipase A2 VIA): implicated, CEA (P{TRiP.HMS01544}unspecified) PMID:29440694; CEA (P{EPgy2}iPLA2-VIA<EY05103>) PMID:29440694; CEA (iPLA2-VIA<Δ174>) PMID:36645408; 2 more | implicated via orthology, IEA based on PLA2G6 (Hsa), Pla2g6 (Mmu)
